Organism: Caenorhabditis elegans
Source: Alliance of Genome Resources disease annotations
Evidence codes: IEA electronic annotation

Associated genes (1):
- alfa-1 (ALS/FTD Associated gene homolog): implicated via orthology, IEA based on C9orf72 (Hsa)

Disease: C9orf72 frontotemporal dementia and/or amyotrophic lateral sclerosis
An amyotrophic lateral sclerosis that has material basis in mutation in the C9ORF72 gene on chromosome 9. It is characterized by adult onset of either frontotemporal dementia and/or amyotrophic lateral sclerosis.
Identifier: DOID:0060213
Synonyms: C9orf72-FTD/ALS; frontotemporal dementia and/or amyotrophic lateral sclerosis 1; FTDALS1
Parent terms: is a Frontotemporal Dementia and/or Amyotrophic Lateral Sclerosis
